Organism: Homo sapiens
Source: MSigDB 2026.2.Hs, GO biological process

Members (13):
- ANKFY1 (ankyrin repeat and FYVE domain containing 1)
- AP1G1 (adaptor related protein complex 1 subunit gamma 1)
- AP4M1 (adaptor related protein complex 4 subunit mu 1)
- CCDC91 (coiled-coil domain containing 91)
- CLN3 (CLN3 lysosomal/endosomal transmembrane protein, battenin)
- EHD3 (EH domain containing 3)
- GAK (cyclin G associated kinase)
- IGF2R (insulin like growth factor 2 receptor)
- LAMP1 (lysosome associated membrane protein 1)
- LAPTM5 (lysosomal protein transmembrane 5)
- M6PR (mannose-6-phosphate receptor, cation dependent)
- RBSN (rabenosyn, RAB effector)
- SORT1 (sortilin 1)

Set: GOBP_GOLGI_TO_LYSOSOME_TRANSPORT
Golgi to lysosome transport
Exact source: GO:0090160
